Organism: Homo sapiens
Source: Probes & Drugs

Targets (10):
- ALDH1A1 (aldehyde dehydrogenase 1 family member A1): biochemical pActivity 4.8
- GAA (alpha glucosidase): biochemical pActivity 4.75
- GLA (galactosidase alpha): biochemical pActivity 4.4
- HPGD (15-hydroxyprostaglandin dehydrogenase): biochemical pActivity 5.35
- HSD17B10 (hydroxysteroid 17-beta dehydrogenase 10): biochemical pActivity 5.4
- KDM4E (lysine demethylase 4E): biochemical pActivity 4.8
- KMT2A (lysine methyltransferase 2A): biochemical pActivity 5.3
- LMNA (lamin A/C): biochemical pActivity 8.05
- MAPT (microtubule associated protein tau): biochemical pActivity 5.65
- MEN1 (menin 1): biochemical pActivity 5.3

Compound: PD232890
